Transcription factor: MYB57 (AT3G01530)
Organism: Arabidopsis thaliana
Source: AGRIS AtRegNet (part 4 of 4)

DAP-seq targets, PMID 27203113, continued:
CAB3, CAC2, CAD5, CAD6, CAD9, CAF1a, CAK4, CAM6, CAM8, CAM9, CAMS1, Cand8, CAP1, CaS, CASP2, CASP3, CASP5, CAT1, CAT6, CAX1, CAX3, CB5-B, CBF2, CBF4, CBL,
CBL1, CBL3, CBL8, CBP20, CBR, CCD1, CCD7, CCD8, CcdA, CCH, CCP1, CCR1, CCR2, CCR3, CCR4, CCT, CCT2, CCX4, CDC2, CDC20.2, CDC27a, CDEF1, CDF1, CDF3, CDKD1;1,
CDPK1, CDR1, CDS4, CEJ1, CEL2, CEL5, CEP1, CEP3, CER1, CER2, CER3, CER4, CER7, CER9, CES, CESA1, CESA10, CESA2, CESA5, CFIM-25, CGLD27, CHAT, CHIL, CHL, CHR11,
CHR24, chr31, CHR34, CHR38, CHR4, CHR40, CHR42, CHR5, CHUP1, CHX10, CHX11, CHX12, CHX16, CHX19, CHX21, CHX24, CHX25, CHX26, CHX6A, CHX6B, CIB1, cICDH, CID12, CID5, CID6,
CID7, CID9, CINV1, CIP111, CIP7, CIPK12, CIPK16, CIPK18, CIPK19, CIPK2, CIPK22, CIPK23, CIPK4, CIPK5, CIPK7, CIPK8, CIPK9, CJD1, CK1, CKA1, CKB2, ckl10, CKL2, ckl3, ckl7,
CKX2, CKX7, CLC-A, CLC-C, CLE1, CLE12, CLE17, CLE19, CLE2, CLE26, CLE42, CLE45, CLE6, CLE7, CLL1, CLL2, CLPB3, CLPC1, CLPP3, CLPP4, CLPS5, CLT1, CLT2, CLV1, CM1,
CM3, CML23, CMPG1, CMT3, CNBT1, CNGC10, CNGC11, CNGC15, CNGC16, CNGC17, CNGC7, CNX2, COBL1, COBL6, COI1, COL1, COL3, COL5, COP1, COP13, COP9, COPT6, COQ3, COR15A, COR15B,
COR47, COW1, CP1, CP12-3, CP29, CP31B, CP33, CPB, CPC, CPD, cpHsc70-2, CPK14, CPK15, CPK16, CPK17, CPK18, CPK19, CPK2, CPK20, CPK21, CPK23, CPK25, CPK27, CPK30, CPK31,
CPK32, CPK4, CPK7, CPL2, CPL3, CPN20, Cpn60beta2, Cpn60beta3, CPR5, CPSF100, CPSF160, CPSF73-II, CPSRP54, cPT1, cPT4, cPT5, cPT9, CR88, CRD1, CRF1, CRF10, CRF11, CRF12, CRF3, CRF5,
CRF6, CRK, CRK1, CRK10, CRK12, CRK19, CRK25, CRK31, CRK33, CRK34, CRK36, CRK40, CRK42, CRK5, CRK6, CRLK1, CRLK2, CRN, CRR2, CRR4, CRR7, CRS1, CRSH, CRT3, CRY3,
CSA1, CSDP1, CSI1, CSLA01, CSLA02, CSLA11, CSLB03, CSLB06, CSLC12, CSLC5, CSLC6, CSLD6, CSP41A, CSR1, CST, CSTF77, CSY2, CSY5, CTF2A, CTF7, CUC2, CUL2, CUL4, CVP2, CW14,
CW7, CW9, cwINV4, CWINV5, CXIP4, CYCA1;1, CYCA1;2, CYCA3;3, CYCB1;1, CYCB1;4, CYCB2;3, CYCB2;4, CYCD3;3, CYCD5;1, CYCD6;1, CYCD7;1, CYCJ18, CYCP1;1, CYCP2;1, CYCP3;2, CYP51G1, CYP59, CYP702A6, CYP702A7P, CYP702A8,
CYP704B1, CYP705A1, CYP705A12, CYP705A13, CYP705A16, CYP705A2, CYP705A24, CYP705A9, CYP706A3, CYP706A5, CYP707A3, CYP708A2, CYP709B2, CYP71, CYP710A3, CYP710A4, CYP711A1, CYP715A1, CYP716A1, CYP716A2, CYP718, CYP71A20, CYP71A23, CYP71A28, CYP71B14,
CYP71B21, CYP71B25, CYP71B26, CYP71B27, CYP71B31, CYP71B37, CYP71B38, CYP71B6, CYP71B8, CYP721A1, CYP72A14, CYP72A9, CYP72C1, CYP735A2, CYP76C3, CYP76C4, CYP76G1, CYP77A5P, CYP77A9, CYP78A10, CYP78A7, CYP79A2, CYP79F1, CYP81D1, CYP81D11,
CYP81D5, CYP81D8, CYP81F3, CYP81F4, CYP82C2, CYP82C3, CYP82C4, CYP82F1, CYP83A1, CYP83B1, CYP84A4, CYP86A2, CYP86A4, CYP86A7, CYP86A8, CYP86C1, CYP86C2, CYP88A3, CYP89A6, CYP89A9, CYP93D1, CYP94B2, CYP94B3, CYP94C1, CYP94D2,
CYP96A11, CYP96A15, CYP96A2, CYP96A4, CYP96A5, CYP96A9, CYP97A3, CYP98A3, CYSA, CYSC1, CYSD1, CYSD2, CYT1, CYTC-2, CYTC6A, D-CDES, D6PK, D6PKL2, DAA1, DABB1, DAC, DAD2, DAL1, DAR2, DAW1,
DBP1, DCI1, DCL2, DCL3, DCL4, DCP5-L, DDB1A, DDB2, ddf2, DDI1, DEAR3, DEG1, DEG14, DEG15, DEG2, DEG3, DEG9, DEK1, DEL1, DEL2, DELTA-TIP, DER1, DET1, DFB, DFL1,
DGAT2, DGD1, DGD2, DGK4, DGK7, DHDPS1, DIC2, DIM1A, DIM1B, DIN4, DIN9, DIR1, DIR6, DIS2, DJ1F, DL1E, DL3, DLAH, DMC1, DME, DML1, DML3, DMP1, DMP7, DMR6,
DMS3, DNF, DOF1, DOF2, DOF2.4, DOF4.3, DOF4.7, DOF6, DOG1, DOR, DOT1, DPA, DPA4, DPBF2, DPD1, DRB2, DRB3, DREB26, DREB2A, DREB2C, DRL1, DRM2, DRNL, DRP3A, DRP3B,
DRP4C, DRP5A, DRT101, DSEL, DSK2, DSS1(V), DTX35, DUF2, DUF6, DUO3, DUT1, DWF1, DWF4, DXPS3, DYL1, E13L3, E2F1, EARLI1, EB1a, EBP, EC1.4, ECA2, ECA3, ECHIA, ECI1,
ECP63, ECT1, ECT10, ECT11, ECT6, ECT7, ECT8, EDA10, EDA11, EDA12, EDA14, EDA21, EDA25, EDA3, EDA30, EDA4, EDA40, EDA6, EDA8, EDD1, EDR2, EDS1, EDS5, EEL, EER4,
EER5, EFE, EGL3, EHD1, EIF2, EIF4A-2, EIF4B1, EIF4G, eIFiso4G1, EIN2, EIR1, ELF4-L1, ELF4-L2, ELF4-L3, ELF4-L4, ELF5, ELF5A-1, ELF6, ELF8, ELIP1, EMB1006, EMB1075, emb1129, EMB1144, emb1211,
EMB1241, emb1273, EMB1290, EMB1303, emb1345, emb1381, emb1507, EMB1586, EMB1674, emb1688, EMB175, emb1967, emb1997, EMB2001, EMB2024, emb2171, emb2191, EMB2261, EMB2369, emb2458, EMB2656, EMB2729, emb2735, emb2739, emb2742,
EMB2745, emb2746, EMB2753, EMB2759, EMB2761, EMB2762, EMB2763, EMB2768, EMB2769, EMB2773, EMB2775, EMB2777, EMB2786, EMB2795, EMB2804, EMB2813, EMB2816, EMB3006, EMB3108, EMB3127, EMB3129, EMB3136, EMB3147, EMB975, EMB976,
EME1A, EME1B, EMF2, EML1, EML4, EMS1, ENDO5, ENODL11, ENODL17, ENODL20, ENODL21, ENODL5, ENODL9, ENT7, EP1, EPF2, ER-ANT1, ERA1, ERCC1, ERD15, ERD4, ERD5, ERD6, ERF1, ERF110,
ERF12, ERF3, ERF38, ERF4, ERF7, ERF71, ERG28, ERL1, ERO2, ESC, ESE2, ESE3, ESK1, ESL1, ESP, ETT, EXL3, EXL4, EXL6, EXO70A1, EXO70B1, EXO70C2, EXO70F1, EXO70G1, EXO70G2,
EXO70H6, EXO70H8, EXO84B, EXPA1, EXPA10, EXPA11, EXPA13, EXPA15, EXPA18, EXPA19, EXPA4, EXPA5, EXPA6, EXPA8, EXPA9, EXPB1, EXPB3, EXPB5, EXT13, EXT4, F8H, FAAH, FAB1, FAB1B, FAB1C,
FAC19, FAD2, FAD3, FAD5, FAD6, FAD8, FAF3, FAF4, FAH1, FANCM, FAP3, FAR1, FAR4, FAR5, FAR6, FAR8, FAS4, FASS, FaTA, FATB, FBA4, FBA5, FBA6, FBH2, FBH4,
FBR12, FBS1, FBS2, FBS4, FBW2, FC1, FC2, FCA, FD, FD1, FD3, FdC1, FdC2, FDH, FDM5, FER3, FES1, FH3, FIB, FIE, FIM5, FIP1, FIP2, FIP37, FKBP12,
FKGP, FLA15, FLA16, FLA18, FLA20, FLA5, FLA7, FLC, FLN1, FLP1, FLR1, FLS2, FLS6, FMA, FMN/FHY, FMO GS-OX1, FMO GS-OX4, FMO GS-OX5, FMO1, FOA1, FOLB2, FOP1, FP3, FQR1, FRA1,
FRA8, FRB1, FRD3, FRK1, FRO1, FRO2, FRO3, FRO8, FRS4, FRS6, FRS9, FRU, FSD1, FTA, ftsh10, ftsh3, ftsh4, FTSH6, FTSZ1-1, FUC1, FUR1, FUS5, FUS6, FUS9, FUT12,
FUT2, FUT4, FUT6, FYPP3, FZL, G-TMT, G1, G18F, G2484-1, G3Pp1, G3Pp3, G3Pp5, G6PD2, G6PD5, GA1, GA2, GA20OX1, GA20OX2, GA20OX3, GA20OX4, GA2OX2, GA2OX6, GA2OX7, GA2OX8, GAD,
GAD2, GAD3, GAD4, GAE5, GAE6, GAF1, GAI, GALS2, GALT1, GAMMA-TIP, GAMT1, GAPCP-2, GASA1, GASA6, GATA1, GATA11, GATA12, GATA13, GATA15, GATA16, GATA26, GATA27, GATA3, GATL10, GATL2,
GATL3, GATL4, GATL5, GATL6, GAUT12, GAUT14, GB1, GBF2, GBF4, GBF6, GC1, GC2, GC5, GCL1, GCN2, GCP4, GDH3, GDI1, GDPD3, GDU1, GDU3, GDU4, GDU5, GEA6, GEM,
GER1, GFAT, GG1, GGPS3, GGT1, GGT2, GH3.3, GH3.9, GH9A1, GH9A3, GH9A4, GH9B11, GH9B13, GH9B17, GH9B18, GH9B7, GH9B8, GH9B9, GH9C2, GH9C3, GHR1, GHS1, GID1B, GIL1, GILP,
GIS, GL3, GLC, GlcNAc1pUT1, GlcNAc1pUT2, GLDP1, GLDP2, GLE1, GLIP1, GLIP2, GLIP4, GLIP5, GLK2, GLN1;4, GLR1.1, GLR1.3, GLR2, GLR2.5, GLR2.6, GLR2.7, GLR2.8, GLR3.4, GLT1, GLTP1, GLTP2,
GLX2-5, GLY2, GME, GMI1, GolS10, GONST1, GONST4, GPAT2, GPAT3, GPAT5, GPAT6, GPAT7, GPAT8, GPDHC1, GPK1, GPP1, GPT1, GPX1, GPX2, GPX4, GPX5, GPX6, GR-RBP1, GR-RBP3, GR-RBP5,
GR1, GRF2, GRF7, GRF8, GRI, GRIK1, GRP-3, GRP23, GRP4, GRP7, GRP9, GRV2, GSL09, GSO1, GSR2, GSTF10, GSTF12, GSTF4, GSTF5, GSTL2, GSTL3, GSTU18, GSTU20, GSTU4, GSTU9,
GT2, GTB1, GTE3, GTE8, GTG1, GTG2, GTL1, GTR1, GTR2, GulLO3, GulLO5, GulLO6, GulLO7, GUN1, GUS3, HA1, HA2, HA4, HA6, HA8, HAE, HAI2, HAI3, HAK5, HAM1,
HAM2, HAM3, HAP6, HAP8, HAT14, HAT2, HAT22, HAT9, HB-1, HB-12, HB-3, HB-8, HB18, HB20, HB23, HB27, HB31, HB34, HB40, HB51, HB52, HB53, HB6, HBT, HCA2,
HCD1, HCF101, HCF106, HCF152, HCF244, HCT, HDA05, HDA14, HDA15, HDA6, HDA9, HDG10, HDG2, HDG3, HDG7, HDS, hemb2, HEMD, hemf2, HEMG2, HERK1, HERK2, HEXO3, HFR1, HHP1,
HHP2, HHP3, HIPL2, HIPP21, HIPP25, HIRA, HIS4, HIT1, HIT3, HK1, HK2, HK5, HKL1, HKL3, HKT1, HL, HMA1, HMA2, HMG, HMG1, HMG2, HMGA, HMGB5, HMGB6, HMT-1,
HMT3, HO4, HON4, HOS15, HOS3-1, HPT1, HRD, HRS1, HSA32, HSD2, HSD5, HSD6, HSF3, HSF4, HSFA1D, HSFA8, HSFB3, HSI2, HSK, HSL1, HSL2, HSP17.6II, HSP81-2, HTA10, HTA11,
HTA13, HTA6, HTA9, HTH, HUA1, HUB1, HVA22B, HVA22D, HVA22F, HVA22G, HWS, HXK1, HY2, HYP1, I-2, IAA1, IAA12, IAA15, IAA16, IAA18, IAA20, IAA34, IAA6, IAA7, IAA9,
IAGLU, IAMT1, IBH1, IBM1, IBS1, ICE1, ICK1, ICL, ICR1, ICU2, IDA, IDD11, IDD14, IDD16, IDD2, IDD4, IDD5, IDD7, IDL1, IDL2, IDL4, IDL5, IGPD, IKU1, ILL5,
ILL6, ILR2, ILR3, IMPA-2, IMPA-5, IMPA-7, IMPA-9, IMPL2, INO80, INP1, INT2, INT3, INT4, IOS1, IP5PII, IPP1, IPP2, IPT1, IPT9, IQD10, IQD11, IQD13, iqd15, iqd17, IQD18,
IQD19, IQD20, iqd21, IQD22, IQD24, IQD26, IQD27, IQD28, IQD29, IQD3, iqd8, iqd9, IRE1-1, IRE1A, IREG2, IREG3, IRT1, IRX1, IRX12, IRX14, IRX15-L, IRX3, IRX9-L, ISA1, ISU2,
ITN1, ITPK4, IVD, IWS1, JAC1, JAG, JAL33, JAR1, JAZ1, JAZ10, JAZ11, JAZ12, JAZ7, JMJ18, JMT, JP630, JRG21, KAB1, KAI2, KAN, KAN2, KAO2, KASI, KAT1, KAT3,
KAT5, KCO2, KCS1, KCS10, KCS11, KCS12, KCS13, KCS16, KCS18, KCS19, KCS2, KCS5, KCS8, KCS9, KDR, KEA1, KEA3, KEA4, KEG, KIN11, KIPK, KNAT3, KNAT6, KNAT7, KP1,
KPHMT1, KPL, KRP2, KT1, KUOX1, KUP10, KUP11, KUP5, KUP6, KUP9, LAC1, LAC11, LAC12, LAC13, LAC14, LAC17, LAC2, LAC3, LAC7, LACS1, LACS3, LACS4, LACS9, LAF1, LAG1,
LAP1, LAP3, LAP5, LAP6, LAS, LAS1, LATE, LAX2, LAX3, LAZ5, LBD1, LBD11, LBD15, LBD16, LBD20, LBD21, LBD26, LBD29, LBD32, LBD35, LBD37, LBD39, LCB2, LCBK1, LCR,
LCR10, LCR12, LCR14, LCR15, LCR2, LCR27, LCR28, LCR31, LCR35, LCR4, LCR45, LCR46, LCR49, LCR5, LCR7, LCR73, LCR83, LCR9, LD, LDL2, LDL3, LEA, LEA7, LEC1, LEC2,
LGT5, LGT8, LGT9, LHCA4, Lhca6, LHCB2.1, LHCB2.2, LHCB2.3, LHT1, LHW, LIF2, LIG1, LIG6, LIL3:1, LINC1, LINC2, LINC4, LIP1, LIS, LNG1, LNG2, LNO1, LOG1, LOG2, LOG3,
LOG5, LOG7, LOG8, LOH2, LOJ, LON2, LON3, LOV1, LOX1, LOX4, LOX5, LOX6, LPA1, LPP3, LPPepsilon2, LPPgamma, LPR1, LpxA, LpxK, LRB1, LRB3, LRL1, LRL2, LRP1, LRX3,
LSD1, LSH1, LSH10, LSH6, LSM1A, LSM8, LSMT-L, LSP1, LSU3, LSU4, LTA3, LTI78, LTL1, LTPG1, LTPG2, LUG, LUL4, LUP1, LUP2, LUP5, LURE1.2, LYC, LYK2, LYK3, LysoPL2,
M17, MAC3A, MAC5C, MAF1, MAF3, MAF5, MAGO, MAKR1, MAKR2, MAKR3, MAKR4, MAKR6, MAM1, MAN1, MAP1B, MAP1D, MAP65-1, MAP70-2, MAP70-3, MAP70-4, MAP70-5, MAPKKK18, MAPKKK6, MAPKKK9, MAPR3,
MBD02, MBD5, MBD9, MBF1C, MBR1, MBR2, MCC1, MCCA, MCM3, MCM4, MCM5, MCM6, MCM9, MCT1, MDAR1, MDAR4, MDH, MEB2, MED19A, MED21, MEE15, MEE16, MEE25, MEE26, MEE27,
MEE29, MEE3, MEE34, MEE44, MEE47, MEE48, MEE55, MEE62, MEE69, MEF1, MEF18, MEF21, MEF22, MEI1, MEK1, MEKK1, MEMB11, MEO, MES10, MES13, MES15, MET1, MFDX1, MFDX2, Mfl1,
MGD2, MGL, MGP1, MGP3, MGT2, MGT4, MGT5, MGT7, MGT9, MHK, MIF2, Mik, MIM, MIND, MINE1, MIOX1, MIOX4, MIPS3, MIR156g, MIR157b, MIR159a, MIR159c, MIR160a, MIR161, MIR162b,
MIR164b, MIR164c, MIR166b, MIR166f, MIR167a, MIR168b, MIR169b, MIR169e, MIR169g, MIR169n, MIR171b, MIR171c, MIR173, MIR2111a, MIR390a, MIR391, MIR395c, MIR396a, MIR396b, MIR397a, MIR404, MIR413, MIR447b, MIR778, MIR835,
MIR838, MIR839, MIR842, MIR845b, MIR849, MIR852, MIR863, MIR865, MIR866, MIR867, MIRO3, MIZ1, MKK10, MKK2, MKK7, ML1, ML3, ML4, MLH3, MLO11, MLO12, MLO8, MLO9, MLP168, MMH-1,
MMT, MMZ1, MOM, MOS11, MOS14, MOS7, MOT1, MP, MPK1, MPK10, MPK14, MPK19, MPK7, MPK9, MRE11, MRH1, MRH6, MRL7-L, MRN1, MS1, MS3, MSH3, MSH4, MSH7, MSL4,
MSP2, MSR2, MSRA5, MSRB4, MSRB6, MSRB9, MSS1, MST1, MT1C, MT2B, MTA, MTHFR1, MTHFR2, MTM1, MTO1, MTR4, MUB6, MUG3, MUG4, MUG7, MUTE, MVD1, MVP1, MYB0, MYB102,
MYB105, MYB107, MYB109, MYB112, MYB114, MYB115, MYB116, MYB117, MYB118, MYB120, MYB15, MYB2, MYB20, MYB23, MYB25, MYB27, MYB28, MYB3, MYB30, MYB32, MYB33, MYB34, MYB36, MYB3R-3, MYB3R-4,
MYB3R-5, MYB4, MYB42, MYB43, MYB45, MYB46, MYB47, MYB49, MYB5, MYB53, MYB54, MYB55, MYB57, MYB58, MYB6, MYB60, MYB61, MYB62, MYB64, MYB66, MYB68, MYB69, MYB7, MYB70, MYB73,
MYB76, MYB77, MYB78, MYB79, MYB80, MYB84, MYB85, MYB86, MYB87, MYB88, MYB9, MYB96, MYB98, MYBC1, MYBR1, MYC4, MYR2, NAC001, NAC004, NAC007, NAC010, NAC019, NAC025, NAC028, NAC032,
NAC038, NAC042, NAC046, NAC047, NAC048, NAC049, NAC053, NAC061, NAC062, NAC073, NAC074, NAC075, NAC076, NAC090, NAC094, NAC096, NAC105, NAC13, NAC2, NAC3, NAC6, NACA5, NAD-ME2, NADK1, NADK3,
NADP-ME2, NAF1, NAGK, NAI1, NANA, NAP12, NAP57, NAPRT1, NAPRT2, NAS4, NAT7, NAXT1, NBR1, NCED2, NCED3, NCED4, NCED5, NCED9, NCLPP7, NCRK, NDA2, NDL1, NDL2, NDT2, NEDD1,
NEK5, NEK6, NET1B, NET4A, NF-YA2, NF-YA3, NF-YA5, NF-YA6, NF-YA7, NF-YB12, NF-YB13, NF-YB5, NF-YC6, NFD3, NFD4, NFD5, NFD6, NFS1, NFXL1, NGA1, NGA2, NGA3, NHD1, NHL1, NHL2,
NHX1, NHX2, NIA2, NiaP, NIC3, NIH, NIK1, NIP1, NIP2, NIP4;2, NIP7;1, NIR1, NIT1, NIT3, NLM1, NLP1, NLP7, NOF1, NOGC1, NOI, NOP56, NOXY38, NP1, NP3, nPAP,
NPC1, NPC2, NPC3, NPC4, NPC5, NPG1, NPGR2, NPQ7, NPSN12, NPSN13, NPY5, NQR, NRAMP3, NRB4, NRP1, NRP2, NRPA1, NRPB1, NRPB2, NRPB6A, NRPB7, NRPB8B, NRPB9B, NRPC1, NRPD1A,
NRPD1B, NRPD7, NRT1.1, NRT1.5, NRT1.6, NRT1.7, NRT1.8, NRT2.3, NRT2.6, NRT2.7, NS2, NSF, NSH3, NSH5, NSL1, NSP1, NSP2, NSP4, NST-K1, NTMC2T5.1, NTMC2T5.2, NTRA, NTT, NUA, NUB,
NUB1, NUC-L1, NUDT11, NUDT17, NUDT18, NUDT20, NUDT22, NUDT24, NUDT4, NUDT5, NUDT6, NUDT7, NUDT8, NUDX23, NUP155, OASA2, OASC, OBE2, OBF5, OBP1, OBP2, OCT1, OCT6, OEP16-3, OEP80,
OFP1, OFP13, OFP15, OFP16, OFP17, OFP3, OFP4, OFP5, OFP7, OFP8, OHP, OHP2, OLEO3, OPR2, OPR3, OPS, OPT1, OPT7, OPT9, ORC4, ORC5, ORG4, ORP1B, ORP1C, ORP2B,
ORP4B, ORS1, ORTHL, OSB3, OSM34, OTLD1, OTP70, OTP81, OTP82, OTP85, OTP87, OTS2, OXP1, OZF2, P1R1, P1R3, p24delta5, P4H13, P4H5, PA2, PA200, PAA1, PAA2, PAD2, PAD3,
PAD4, PAE1, PAE2, PAH1, PAI2, PAKRP1, PAL1, PAL2, PAL4, PAM68, PANC, PANK1, PANK2, PAO2, PAO5, PAP1, PAP10, PAP11, PAP14, PAP16, PAP17, PAP2, PAP22, PAP24, PAP27,
PAP28, PAP3, PAP7, PAP8, PAP9, PAPP2C, PAPS1, PAPS3, PARP1, PARP2, PARVUS, PAS1, PBE1, PBL1, PBRP, pBRP2, PBS3, PCAP1, PCFS4, PCK1, PCL1, PCME, PCN, PCS1, PD1,
PDC3, PDCB4, PDE329, PDE331, PDF1.2b, PDF1.2c, PDF1A, PDH-E1 ALPHA, PDIL1-2, PDIL1-3, PDIL5-1, PDIL5-3, PDIL5-4, PDK, PDLP2, PDLP3, PDLP4, PDLP6, PDLP7, PDR2, PDV1, PDX2, PE11, pEARLI4, PECT1,
PEL1, PELPK1, PELPK2, PEN1, PEN2, PEN3, PEP, PEPKR1, PEPR1, PEPR2, PER4, PERK15, PERK2, PERK5, PERK6, PERK7, PERK8, PES1, PES2, PETC, PEX11B, PFA-DSP1, PFA-DSP2, PFD1, PFD3,
PFD6, PFK3, PFK5, PFK6, PFN2, PG1, PG2, PGGT-I, PGI1, PGL4, PGM, PGM2, PGM3, PGN, PGP1, PGP10, PGR3, PGSIP1, PGSIP3, PGSIP4, PGSIP5, PGSIP7, PGSIP8, PHB5, PHB6,
PHF1, PHI-1, PHL1, PHO1, PHO1;H1, PHO2, PHOS34, PHOT1, Phox3, PHR1, PHS1, PHS2, PHT1;1, PHT1;4, PHT1;9, PHT2;1, PHT3;3, PHT4;5, PHT4;6, PHYB, PHYC, PI-4KBETA1, PI4K GAMMA 1, PIA1, PID,
PIE1, PIF3, PIL1, PIL2, PIN1, PIN3, PIN4, PIN6, PIN7, PIP1;4, PIP1C, PIP2;5, PIP3, PIP5K1, PIP5K2, PIP5K3, PIP5K6, PIRL2, PIRL3, PIRL6, PIT1, PK1B, PKDM7D, PKP-BETA1, PKp3,
PKR2, PKS1, PKS2, PLA2-ALPHA, PLA2A, PLC1, PLC5, PLC9, PLDALPHA1, PLDBETA1, PLDBETA2, PLDDELTA, PLDEPSILON, PLDGAMMA2, PLIM2b, PLL2, PLL5, PLP1, PLP4, PLP5, PLP6, PLP8, PLP9, PLT2, PMAT1,
PMAT2, PME1, PME3, PME5, PMEPCRF, PMH1, PMH2, PMI1, PMR5, PMSR3, PMT1, PMT2, PMT5, PMT6, PMZ, PNC2, PNG1, PnsB1, PnsB5, PnsL1, PnsL4, PNT1, POB1, POK, POK1,
POL, POLD2, POLD3, Pol{lambda}, POM1, PP2-A10, PP2-A11, PP2-A13, PP2-A14, PP2-A15, PP2-A5, PP2-A7, PP2-B12, PP2-B14, PP2-B15, PP2-B5, PP2A-1, PP2AA2, PP2C5, PP5.2, PPa2, PPAN, PPC1, PPCK1, PPCK2,
PPD5, PPDK, PPL1, pPLAIIIbeta, PPOX, PPT1, PPX2, PR-1-LIKE, PR1, PR5K, PRA1.B2, PRA1.B4, PRAF1, PRB1, PRE5, PREP1, PREP2, PRF5, PRH75, PRK6, PRMT1A, PRMT3, PRMT4A, PROPEP1, PROPEP3,
PROPEP4, PRORP1, PRORP2, PROT2, PRP40B, PRPL28, PRPS20, PRR1, PRR5, PRS, PRS2, PRX52, PS1, PS2, PSAD-1, PSAH-1, PSAT, PSAT1, PSBP-1, PSBP-2, PSBY, PSD2, PSD3, PSF1, PSK2,
PSK6, PSL4, PSRP2, PSRP3/1, PSRP6, PSS1, PTAC14, PTAC18, PTAC3, PTAC4, PTB1, PTR1, PTR5, PTR6, PUB12, PUB13, PUB17, PUB22, PUB24, PUB25, PUB26, PUB29, PUB38, PUB43, PUB9,
PUCHI, PUM11, PUM2, PUM21, PUM22, PUM23, PUM7, PUMP1, PUP11, PUP14, PUP15, PUP16, PUP3, PUP6, PUR4, PUT1, PUX4, PWD, PXN, PYK10, PYL1, PYL13, PYL2, PYL6, PYR1,
PyrD, QRT3, QS, QSOX2, QUL1, QWRF2, QWRF4, QWRF8, RAB1A, RAB7B, RABA1f, RABA1i, RABA2D, RABA3, RABA4D, RABA5b, RABA6a, RABG1, RABG3B, RAC10, RAC2, RAC3, RAD23C, RAD50, RAD51B,
RALF23, RALFL14, RALFL16, RALFL24, RALFL26, RALFL30, RALFL32, RALFL4, RALFL5, RALFL7, RAN-1, RAN1, RAN2, RAN3, RAN4, RANBP1, RanBPM, RAP2.1, RAP2.10, RAP2.11, RAP2.2, RAP2.4, RAP2.6, Rap2.6L, RAP2.7,
RAP74, RAPTOR1, RAT5, RBE, RBK2, RBL1, RBL14, RBL15, RBL5, RBL6, RBOH F, RBOHA, RBOHD, RBP1, RBP47C, RBR1, RBX1, RCA, RCAR1, RCAR3, RCD1, RCN1, RCY1, RD21A, RD22,
RD26, RDR1, RDR2, RECA3, RECQL2, RECQSIM, REME1, RER1B, REV, REV1, REV3, RFC1, RFC2, RFR1, RGA1, RGD3, RGF5, RGF6, RGF8, RGL2, RGL3, RGLG2, RGP1, RGP4, RGP5,
RGS1, RGTA2, RGTB2, RGXT3, RH20, RHA1, RHA1A, RHA2A, RHA2B, RHA3B, RHC2A, RHD1, RHD2, RHD3, RHD6, RHM1, RHS12, RHS18, RIK, RING, RING1, RING1B, RIP2, RIP3, RIP4,
RIP5, RIPK, RKD1, RKD3, RKD5, RKF1, RKF3, RKL1, RKP, RLK, RLK4, RLK902, RLP11, RLP12, RLP13, RLP2, RLP20, RLP24, RLP28, RLP31, RLP33, RLP37, RLP38, RLP46, RLP51,
RLP55, RLP56, RLP6, RLP7, RLT2, RMA1, RMA2, RMA3, RMI1, RNL, RNS1, RNS3, ROC1, ROC7, ROD1, ROF1, ROL5, ROP1, ROPGEF1, ROPGEF11, ROT3, RPA1A, RPA32B, RPB5D, RPE,
RPF1, RPK1, RPL12-B, RPL21C, RPL23AB, RPM1, RPN10, RPN13, RPN5B, RPP13, RPS11-BETA, RPS15AD, RPS17, RPS5, RPS6, RPT1A, RPT2, RR1, RR12, RR19, RR20, RR23, RR3, RRA1, RRA2,
RRP4, RRP41, RRTF1, RS2Z32, RS31, RS40, RS41, RSH3, RSH4, RSL1, RSL2, RSW3, RSZ21, RSZ22, RTE1, RTFL12, RTFL14, RTFL15, RTFL16, RTFL19, RTFL21, RTFL22, RTFL5, RTFL7, RTFL8,
RTL2, RTV1, RUG1, RUL1, RUP1, RUP2, RUS1, RUS6, RVE1, RVE2, RVE8, RWP1, RXF12, RXF26, RXW8, S1P, SAB, SAC3A, SAC3B, SAC3C, SAC8, SAC9, SAD2, SADHU5-2, SAE2,
SAG20, SAG21, SAG29, SAHH2, SAM-2, SAMBA, SAMC1, SAMC2, SAP130b, SAP18, SAP7, SAPX, SAR2, SAR3, SARD1, SAT32, SAUL1, SAUR21, SAUR63, SAUR68, SAUR9, SAY1, SBE2.1, SBH1, SBT4.12,
SBT4.13, SCAMP4, SCAMP5, SCAR2, SCD1, SCL3, SCL30, SCO3, SCP2, SCPL13, scpl20, scpl21, scpl25, scpl30, SCPL32, scpl38, scpl39, scpl41, scpl42, SCPL43, SCPL45, scpl48, SCPL49, SCPL51, scpl6,
SCPL7, SCR, SCRL12, SCRL15, SCRL16, SCRL18, SCRL21, SCRL27, SCRL6, SCRL7, SCY1, SD2-5, SDC, SDG14, SDG2, SDG20, SDG25, SDG40, SDH1-2, SDH2-3, SDH7, SDHAF2, SDR2, SDT, SEC,
SEC15A, SEC15B, SEC1B, SEC22, SEC6, SEC8, SEH1H, SEN1, SEOR1, SEP3, SERAT1;1, SERAT2;2, SERK5, SESA2, SESA4, SETH5, SETH6, SEX1, SEX4, SFGH, SFH12, SFP2, SGA2, SGB1, SGF29a,
SGF29b, SGP2, SGR4, SGR5, SHA, SHI, SHM1, SHM2, SHM4, SHM7, SHN1, SHN2, SHOC1, SHP1, SHP2, SHV2, SHY2, SIC, SIEL, SIGC, SIK1, SIM, SINAT2, SIP1, SIP1A,
SIP2, SIS, SIS3, SIZ1, SK1, SK13, SK2, SK20, SK3, SK4, SK41, SK42, SKD1, SKIP, SKL2, SKOR, SKP1, SKP2A, SKS1, sks10, sks11, sks13, sks15, sks16, sks5,
SKS6, sks7, sks9, SLAH1, SLAH3, SLD1, SLK3, SLO2, SLP3, SLY2, SMAP1, smB, SMC5, SMC6A, SmD3, SMO1-2, SMO2-1, SMP1, SMP2, SMT3, SMZ, SNAP33, SNG1, SNL1, SNL2,
SNL4, SNL6, SNOR37-2, SNOR77, SnRK1.3, SNRK2.9, SNX1, SOB3, SOL1, SOM, SON1, SOS2, SOS3, SOS4, SOS5, SP1L4, SP1L5, SPC98, SPCH, SPDS2, SPHK2, SPI, SPK1, SPL10, SPL11,
SPL12, SPL14, SPL2, SPL7, SPP, SPPA, SPPL2, SPPL3, SPPL4, SPS1, SPS2, SPT, SPX1, SPX2, SQD1, SQP1, SQP2, SQS2, SRD2, SRF1, SRF5, SRF6, SRF7, SRFR1, SRG1,
SRG3, SRO2, SRO3, SRR1, SRS, SRS2, SRS3, SRS4, SRS6, SS2, SS3, SS4, SSL2, SSP4b, SSR16, ST4A, STI, STK, STL2P, STO, STOP1, STP1, STP12, STP6, STR18,
STS, STT3A, STV1, STY17, STY8, STZ, SUC1, SUC2, SUE4, SUFE2, SULA, SULTR1;1, SULTR1;2, SULTR3;1, SULTR3;2, SULTR3;4, SUMM2, SUMO5, SUO, SUP, SUR1, SURF1, SUS1, SUS4, SUT2,
SUT4, SUVH6, SUVR5, SVB, SVL2, SVL5, SVR1, SWEET10, SWEET11, SWEET12, SWEET14, SWEET3, SWEET4, SWEET6, SWEET7, SWEET9, SWEETIE, SWI2, SWI3B, SWI3C, SWN, SWP, SYCO ARATH, SYN2, SYN4,
SYP122, SYP131, SYP132, SYP21, SYP31, SYP42, SYP52, SYP72, SYP73, SZF1, TAA1, TAAC, TAF11, TAF12, TAF13, TAF5, TAFII21, TAG1, TAO1, TAPX, TAS3b, TASIR-ARF, TAT3, TBL1, TBL11,
TBL16, TBL2, TBL21, TBL22, TBL26, TBL27, TBL3, TBL31, TBL33, TBL34, TBL38, TBL4, TBL43, TBL45, TBL7, TBP1, TCH3, TCL1, TCP-1, TCP11, TCP12, TCP15, TCP17, TCP2, TCP20,
TCP8, TCP9, TCX2, TDR1, TED3, TEL1, TEM1, TET13, TET14, TET15, TET16, TET2, TET4, TET8, TGA1, TGA3, TGA4, TGG1, TH7, TH8, TH9, THA1, THA2, THO1, THO2,
THO7, THY-1, TIC, Tic20-I, Tic20-IV, Tic32-IVa, Tic62, TIF3H1, TIFY7, TIFY8, TIL, TIM10, TIM23-2, TIM44-2, TINY2, TIP1, TIP1;3, TIP2, TIP2;3, TIP3;1, TKI1, TLL1, TLP1, TLP10, TLP11,
TLP18.3, TLP2, TLP3, TLP7, TMAC2, TMK1, TMN7, TMO6, tny, TO1, TOC1, TOC132, TOC75-III, TOC75-IV, TOE2, TOM1, TOM20-4, TOM22-V, TON1A, TOP1ALPHA, TOP3A, TOPII, TOPP1, TOPP2, TOPP3,
TOPP4, TOPP6, TOPP8, TOR, TPK1, TPK2, TPP, TPPB, TPPD, TPPF, TPPH, TPPI, TPPJ, TPR1, TPR10, TPR12, TPR13, TPR2, TPR3, TPR7, TPR8, TPS02, TPS03, TPS1, TPS10,
TPS12, TPS14, TPS8, TPX1, TPX2, TRA2, TRFL2, TRFL4, TRH1, TRM11, TRM14, TRM19, TRM21, TRM22, TRM26, TRM28, TRM3, TRM33, TRM9, TRN1, TRN2, TRO, TRP1, TRS120, TRX-M4,
TRX2, TRY, TSA1, TSB1, TSB2, TSBtype2, TSD2, TSL, TSM1, TT10, TT16, TT2, TT8, TTA1, TTG2, TTL, TTL1, TTL4, TTN5, TTN7, TTN8, TTR1, TUA3, TUB2, TUB5,
TUF, U1-70K, U60.1F, UAH, UBA 2, UBA1, UBC1, UBC10, UBC14, UBC16, UBC17, UBC18, UBC19, UBC23, UBC25, UBC27, UBC30, UBC33, UBC34, UBC35, UBC4, UBC6, UBP12, UBP18, UBP19,
UBP1A, UBP23, UBP26, UBP27, UBP3, UBP6, UBP9, UBQ12, UBQ7, UCC1, UCC2, UCN, UCNL, UF3GT, UFD1, UGD2, UGD3, UGE1, UGE2, UGLYAH, UGP1, UGP3, UGT71C3, UGT73B2, UGT73B4,
UGT73B5, UGT73C2, UGT73C6, UGT74D1, UGT75B1, UGT78D1, UGT80B1, UGT84A1, UGT84A2, UGT84A4, UGT84B2, UGT88A1, UGT89B1, UK/UPRT1, ULT1, ULT2, UMAMIT1, UMAMIT10, UMAMIT12, UMAMIT15, UMAMIT19, UMAMIT2, UMAMIT22, UMAMIT27, UMAMIT31,
UMAMIT32, UMAMIT34, UMAMIT35, UMAMIT36, UMAMIT41, UMAMIT45, UMAMIT47, UMAMIT8, UND, UNE1, UNE12, UNE16, UNE18, UNE2, UNE7, UPB1, UPS2, UPS4, UREG, USP, UTR1, UTR2, UTR3, UTR5, UTR6,
UVH1, UVH3, UVR8, UXS1, UXS3, UXS4, VAD1, VAMP714, VAMP721, VAMP723, VAMP725, VAMP727, VAP27-1, VAP27-2, VCL1, VDD, VEL1, VEL2, VEL3, VEP1, VFB1, VFB2, VFB3, VHA-A2, VHA-A3,
VHA-E2, VIM1, VIN3, VIP1, VIP4, VIP5, VLN3, VLN4, VMA10, VOZ1, VPS24.1, VPS24.2, VPS26A, VPS54, VPS60.1, VRN1, VRN5, VSP1, VSR1, VSR3, VSR5, VTC4, VTE5, VTI13, VTI1B,
WAG2, WAK1, WAKL1, WAKL3, WAKL7, WAV2, WAVE5, WAVH1, WDR55, WES1, WIH1, WIN2, WIP1, WIP4, WLIM2a, WNK2, WNK8, WNK9, WOX1, WOX11, WOX14, WOX4, WPP1, WPP2, WPP3,
WRI1, WRKY10, WRKY11, WRKY12, WRKY17, WRKY2, WRKY20, WRKY21, WRKY23, WRKY24, WRKY28, WRKY31, WRKY34, WRKY36, WRKY38, WRKY39, WRKY40, WRKY42, WRKY45, WRKY47, WRKY48, WRKY49, WRKY51, WRKY54, WRKY56,
WRKY57, WRKY60, WRKY65, WRKY68, WRKY71, WRKY72, WRKY74, WSD1, WTF9, WUS, XBAT31, XBAT33, XBAT35, XEG113, XERICO, XERO1, XIA, XID, XIF, XIH, XK-2, XND1, XPB1, XPL1, XPO1B,
XRI1, XRN4, XTH1, XTH10, XTH15, XTH19, XTH2, XTH25, XTH29, XTH3, XTH30, XTH31, XTH32, XTH33, XTH4, XTH5, XTH7, XW6, XXT3, XYL1, XYL4, XYP2, Y14, YAB2, YAK1,
YKT61, YLMG2, YLS2, YLS5, YLS7, YSL3, YSL7, YSL8, YUC1, YUC2, YUC3, YUC5, YUC6, YUC8, YUC9, YY1, Z-ISO, ZAC, ZAT, ZAT6, ZCF125, ZCF37, ZCF61, ZCW7, ZDS,
ZEU1, ZF1, ZF14, ZF2, ZF3, ZFHD1, ZFN2, ZFP1, ZFP10, ZFP3, ZFP4, ZFP8, ZIF1, ZIP11, ZIP2, ZIP3, ZIP4, ZIP6, ZIP7, ZPR3, ZTL, ZW18, ZW9, ZWI
